microRNA set: mir-652
Organism: Sus scrofa
Source: miEAA, miRBase Family precursor

microRNAs (1):
- ssc-mir-652
